# NIPBL (NIPBL cohesin loading factor) (part 5 of 7)

Organism: Homo sapiens
Source: GTRD 20.06
Method: at least one ChIP-seq meta-cluster of the factor in the promoter, -1000 to +100 bp from the transcription start site

Bound genes, continued:
RNU6-1274P, ICAM2, ENSG00000244167, ZNF575, PITPNC1, AHI1-DT, XPNPEP3, NOL9, TMEM50B, GOT1-DT, RBM45, SKI, AC114956.1, FNTB, IER3, CLUHP3, PPP1R13B-DT, MAT2B, WDR47, FAM222B, AC124861.1, GAS1, GALNT4, DTD2, IFITM2,
BRD9, CTBS, PCGF1, UBQLN1, ENSG00000228265, SPHK1, LINC00968, AC009320.1, APBB1IP, ALOX5AP, HMGB2, SH2B3, DCAF13, RPA1, COX8A, FBXL18, FOXL1, RSL1D1, DPP8, HIGD1A, REPIN1, AC090618.1, SLC35E3, LIN7B, RTTN,
CFAP221, ZBTB35, NQO1-DT, BTAF1, TSACC, HNRNPH3, ENSG00000238058, PNRC2, MTMR9, SEPTIN7P9, C5orf47, IMP4, STARD4-AS1, ATP6V1G2, CRABP2, RNPC3-DT, COLEC11, FBXL8, RNF168, TUBD1, TBCC, CDK5RAP2, ENSG00000260249, MIR5692A1, ETV3,
ENSG00000253817, AGO2, NDUFS5, ATP5F1C, ENSG00000266933, JAK1, AC133961.1, ENSG00000259084, C8G, NET1, ZNF800, HPCAL1, ENSG00000251131, ZC3H8, TLN1, RPL32P3, WBP4, LPAR5, SPCS2, ENSG00000004866, USP27X-DT, MVB12A, LOC101926907, IRAG2, DNAJB1,
MKRN2OS, SLC48A1, EIF2B3, REEP5, MAPK6-DT, AL450992.1, ENSG00000231424, KCTD12, USP27X, SNORD45A, LMO4, CCDC40, ZKSCAN4, BCL3, KPNA1, PPP5C, ENSG00000274430, LYRM4, TPST2, RAB27A, PSMD3, ENSG00000253133, EXOSC4, VGLL4, PKD1,
TRIM45, RAB11FIP3, MCM9, GNL2, AC089998.1, STRN4, DDOST, ENSG00000263934, ZMYM4, ELOCP23, ENSG00000280671, RPAP3, AC004895.1, PIAS3, RNU6ATAC17P, POLR3F, USH1C, PSMD10, UNKL, ORC5, PRAME, ICAM5, ESYT1, CLIC1, TECPR2,
MORN3, CNNM4, GLIS3, GSN, TEDC2-AS1, ENSG00000272502, ENSG00000202217, PNPLA8, SLC27A2, ENSG00000263809, TBKBP1, FAM222A, ARRB1, POLR3GL, PKIG, OAZ2, CERT1, NEBL, YWHAE, AC092111.1, NCKAP1, HIST2H2AA3, ENSG00000268643, TMSB4XP4, ZNF547,
NAP1L4, MIR3153, LOC107985532, ZNF607, CNPY4, ATIC, TMEM256, SP6, NBPF1, ERF, BAZ2A, CCDC92, AL355816.1, TUBBP11, ZBTB3, MIR4507, SLC2A6, ENSG00000231294, AC002470.1, RAVER2, LINC02356, RSRC2, NMT1, LINC03034, ENSG00000254732,
ENSG00000278863, PHOSPHO2, ENSG00000256377, AL162497.1, LIAS, NAPEPLD, ARAP1, GNB2, ERC1, LYSMD1, MIR6515, IPCEF1, AP002478.2, ENSG00000272933, ENSG00000249520, ENSG00000215296, FOXK2, AL358790.1, PIK3C2A, IVD, THAP9, BTN3A2, SCARNA2, NCAPD2, HIST1H3B,
ENSG00000228933, ENSG00000225302, P2RY2, ZNF333, WDHD1, CDK12, BCR, MIR4464, KCNMB4, ENSG00000267385, POLR1B, HADHB, ACSL5, CLIC3, CMTM7, PTPRM, GCA, GABARAPL2, INKA2, H2BC13, RPGR, SEPTIN7, IL4R, AFG2A, ZNF593,
ATP6V0E1, CENPL, LRIF1, ENSG00000213644, LOC388282, IQANK1, ODF2, GNE, SNORD54, RNF220, PXK, ECSIT, RUFY2, XRCC3, MIR210, AL020996.1, BTBD8, ZNF274, DCUN1D1, PPP1R35-AS1, MIR6815, ENSG00000249359, ENSG00000237786, IMPA2, ATP12A,
AP001432.1, FRK, PEX2, HILPDA-AS1, PTS, ELF2, SERINC2, CD8A, VCF2, PSMD13, WDR3, RPS19BP1, LRRC23, TRAJ11, LOC646548, HERPUD2-AS1, NARF-AS2, TIAL1, ZNF638, TMED1, SOX8, RAET1L, AC013391.3, ELOVL1, DSCC1,
MTG2, ENSG00000278952, MRPL9, NEDD9, LOC100507053, OXLD1, CCDC112, RAB43, ENSG00000260156, NOXO1, CDK5, ITIH5, CRLF3, MEX3A, SIPA1L1, CRYBG2, ARFRP1, EPC1, RBCK1, KIF23-AS1, LOC124905170, GID8, CYB561A3, GPR19, KIF13B,
AL353803.4, LINC01607, ACTR1A, EMSY-DT, ITSN1, SCN2A, RN7SL794P, ENSG00000224897, CSNK1G2, ALG3, UBE2M, ELMOD3, TSC22D2, CLN8, PIGH, RPUSD2, SNORA78, ARRDC2, AL592071.1, EID1, HEIH, HGS, GPT2, MGAT4B, LEMD3,
ENSG00000213149, LOC124900363, ENSG00000224906, ENSG00000265472, CYB5B, STAU1, MAP7D3, LOC100130177, NUDT16L2P, HEXA, EXOC4, ASCC1, SART3, ANKRD49, WDR83OS, LINC01547, ZDHHC4, PLCXD2, AC006581.1, CEP126, JTB, SNORD12B, DUOXA1, DAXX, KCTD3,
CETN3, FAM229B, GBP1, OGFR, MPI, OR2AK2, CENPP, SEMA3D, KDM2A, RGS9BP, ENSG00000254212, ANKH, VHL, LIPT2-AS1, CISD2, ALG2, MOCS2-DT, SLC38A2, ENSG00000232874, PMS2P4, SYT5, PATL1, AC005674.2, CD164, ENSG00000280607,
AC079174.1, ENSG00000171570, MIEF2, ENSG00000231840, PUM3, PHF10, ENSG00000279913, PRMT6, ZNF3, POMZP3, MANF, HOMER3, PABPN1, NDRG1, ENSG00000226942, AC135507.1, MEIS1, XYLT1, AF064860.1, CTNNBL1, TFB2M, AIP, SIAH2, CLDN2, RAD51-AS1,
ENSG00000228590, MIR4799, FRMD8, DIAPH2-AS1, CCR7, ATP6V0C, AP002358.1, UFSP1, FUZ, SAP30BP-AS1, STX11, ENSG00000227776, UNKL-AS1, ENSG00000277511, CYS1, ENSG00000224086, ENSG00000272752, RIC1, CCDC190, ENO1, ENSG00000186301, ENSG00000226580, ETS2, TFCP2L1, PDE7B-AS1,
ENSG00000250644, FBXW9, QDPR, LRRC4C, PTPRC, HCG9, FLYWCH2, EIF2B5, MAML1, TFG, LINC02243, EHD1, ZNF211, CHD3, MRPL32, AMN, KRTCAP2, GADD45G, PLAGL2, C2orf15, CCL27, CFLAR-AS1, FDXACB1, ASNS, MARCHF6-DT,
BCRP8, NSMAF, PDPR2P, LYN, VTRNA2-1, FOXN4, RPS14, MICAL2, GPN3, FOXN3, RASSF3-AS1, GIN1, SYNGAP1, ZNF839, EFL1, WDFY3, ENSG00000223509, EFNA5, WSB2, ENSG00000239500, LOC101060067, PDS5B, TRAIP, GPCPD1, PPIEL,
VMAC, ZYX, SLC25A30, RPS26P9, HABP4, GPANK1, ITGAL, ERGIC1, ABL1, KDM4D, PARG, AC015795.1, ARRDC4, PTTG1IP, ARPP19, ENSG00000119812, MAGT1, AC036214.2, RANGRF, COCH, MIR4449, AC099811.5, CDH15, APC2, MRPS18A,
BZW2, BCAT1, OTUD7A, FIP1L1, ATRN, HIPK1, MTM1, ENSG00000237352, ENSG00000283321, AK3, ZHX3, ENSG00000233626, PEX16, LINC01635, ACHE, PCOLCE-AS1, ENSG00000267322, MIR23A, ZNF670, P2RY6, C17orf114, AL590609.3, FAM86JP, ZNF649, TEAD1,
ELP4, TEF, ENSG00000224059, SKP1, DCP1A, PLCL2, TENT5C-DT, BSDC1, HOXD11, TBL1X, CTF1, NUDT14, TLCD5, ENSG00000261717, SCN4B, BTBD19, ENSG00000279243, AP005205.1, ENSG00000249572, AMN1, NPHS1, STAMBP, FAM120B, C19orf12, Vault,
MINDY3, BIRC5, ATP1A1, NAA60, ENSG00000205100, SYNM, HOXA13, CEP162, NKAPD1, BRD4, LUZP1, SP3, ABCC3, LOC390332, Z98752.4, ENSG00000279584, OR52N4, ENSG00000265888, TCF25, RPL21, AL645939.4, FGFBP3, B4GAT1-DT, GPC5, ABI2,
ENSG00000254240, TIGD1, YTHDF3, TRD-AS1, MIER1, SLC6A15, MIR570, UBR5, ENSG00000242444, ENSG00000228175, FBLN7, FDFT1, WDR5, SECTM1, ACTR1B, TOPBP1, TFAP2E-AS1, LCMT2, TUBGCP5, ILRUN, ENSG00000186369, NEURL1B, NDUFV2, AGPAT5, FIBP,
PPHLN1, POP4, ZNF551, POLR2J, AC008738.1, AC010486.2, CDV3, TMEM65, AC008764.2, SRCAP-AS1, PPDPF, ZNF713, FIS1, BRSK1, DZIP3, LRPAP1, PRPF3, MAGI3, ZBTB8B, AC004054.1, CYBC1, ENSG00000202360, SEC61G, SNORD30, MEGF6,
HECTD1, PELP1-DT, ITPR2, ENSG00000236539, ADM, ENSG00000280987, DLG3, SERPINB13, GPR171, ANGEL1, RTF1, EXD2, ZDHHC24, DLL1, RPL34P12, C5orf63, MED28-DT, USP36, APOBEC3G, ENSG00000253894, AP003068.1, IDI1, METTL2B, ECI1, CD274,
AC073389.1, ENSG00000269476, CPNE9, CDK2, CWC15, ENSG00000277602, ENSG00000267168, ATP6AP2, MORF4L1, JAZF1, MIR4530, WASHC2A, MIR582, AC006017.1, ENSG00000278077, ATG16L1, TMED2, RP9P, AL161772.1, MIX23, RMI1, MED11, XPOTP1, PARP10, TTC13,
GHET1, ENSG00000231881, CDIP1, PDP2, NOPCHAP1, ENSG00000256164, ENSG00000267059, CAPN8, SHISA4, ENSG00000202512, GBF1, RNU6-836P, TDP1, AC135178.4, AC092431.1, PCBP4, CCDC42, PHF1, CCDC136, MAU2, UHRF2, RAB11B-AS1, LOC100130268, ATP6V0E2, A2MP1,
SSTR5, KRAS, CASP3, SCN5A, GOT1, CCDC85C, DHX33, LYPLA2, ZNF335, ZNF391, SMO, WIPI2, LMNTD1, SCARNA18, TDRD7, MCTP1, ZBTB17, FNDC1, PARP2, KMT2B, PACRGL, MRPS27, IGLVV-66, ENSG00000224680, ADNP2,
KCNQ5-IT1, DCAF11, CD46, CHROMR, PCDHGA4, ENDOG, LINC02733, ENSG00000278543, MAPK7, GPR199P, RNF122, INTS6L-AS1, AC133552.5, PLEKHH3, ABHD5, CNN2, RHBDF1, USP2, NDUFB7, ENSG00000269153, BLZF1, UBE2E1, AL033381.2, AC068790.6, MRO,
UBTD2, GOLGA2, SLC25A20, DGKH, CLINT1, CPLX1, TFE3, SLC37A4, CYP51A1, LOC124905166, H3C9P, ENSG00000279659, GAPT, ILK, MRPL12, ENSG00000249773, IKBKG, SLC30A7, ENSG00000279431, DGUOK, AC108134.2, PHYHIP, ENAM, ZBTB33, PLEKHM2,
ELOF1, EEF1G, ZNF407, ADSL, FKBP7, MTMR9LP, CASP2, REV1, ENSG00000177738, NDUFA6, ENSG00000283299, LOC100128362, ZNF430, RNF139, RNU2-63P, DALRD3, CCL3-AS1, ZNF609, DPY30, SRF, SYMPK, PARP1, IL23A, PCMT1, KLRC2,
RGS6, AL355482.1, AC007491.1, IGKV1D-8, FRS2, AL355472.3, DYNLT4, DEPDC4, TSC2, VCAN, NFYB, PI4K2A, AC073283.2, CEP57L1, ENSG00000245768, MBOAT2, HSPE1, TTBK1, LRRC37A11P, TCAF1, PFKFB2, SYTL1, SLITRK6, HTD2, PHKG2,
SLC26A11, MFSD1, VWA5B2, SETD3, TLR5, SYS1, SPATA4, TMEM263, LOC105372321, MARCHF6, F12, DENND4B, ENSG00000269181, ZDHHC8BP, AC100793.2, CCDC38, COPB2-DT, AC118755.2, LYSMD3, AC104984.2, FANK1, PPP1R14B, ARRDC3-AS1, SMKR1, POLD3,
NAT10, TP53INP1, AC008083.3, AMER1, CMTR1, ACRBP, SPATA41, CEP41, TENT5B, RNU1-19P, RRP9, TNRC6B, ENSG00000247317, AC017067.1, ECE2, TSPAN6, VASP, IP6K1, CLTCL1, PLAC8, MGP, ILF2, ENSG00000240535, SCLT1, SRRT,
HRH1, RNU7-38P, BX323046.1, LEPROT, ENSG00000253114, RNH1, CBY1, ENSG00000236876, TUG1, ENSG00000255790, IL6ST-DT, ARSG, PAK1, PSME4, ATP1A1-AS1, SLC49A4, TOP3B, PEX5L-AS2, RCAN2-DT, SS18, TAF1B, ENSG00000128692, ZNF277, SRGAP2C, FAM135A,
SRRM3, SEC16A, CHAF1B, CCDC86, RAB6A, CAB39L, CD79B, CCDC93, AC010424.3, MFNG, C9orf40, TCEANC2, AL663074.1, SORL1, RAMP1, PLK2, BCL2L2, CLSTN3, ZNF548, DNAL4, COA6-AS1, AC003991.1, FAM86B3P, ENSG00000245552, PINX1,
KBTBD3, ENSG00000249152, ZNF766, AP003064.1, RPL7P30, NCF2, ENSG00000271330, DDX41, KSR1, ZKSCAN2, SLIRP-OT1, RNASEH1-DT, AL449423.1, ENSG00000267174, CARHSP1-DT, PCMTD1, LMTK3, CDKL3, NCBP2, LINC02593, SDF2, OTUD5, RNF170, AGBL5-AS1, PSMC5,
ENSG00000233396, POLR3K, AC133550.3, ENSG00000249216, C2, MS4A1, LARP4B, TMEM258, RELL2, ENSG00000224187, CENPU, ENSG00000272145, WNK1, RBM4B, ENSG00000231334, NKX1-2, KLHL27, H3P3, ALDH1A2, NSFL1C, VPS50, FDPSP1, SLFN13, SNRPF, TCN2,
GLIPR2, ACKR3, STON2, SRRD, ALOX12P2, H2BC21, WIZ, PTER, ZNF580, CNBD2, DPH5-DT, NRSN2, SNORD84, CHD6, GTF2H2C, ENSG00000259867, PPFIA3, LINC02391, C11orf58, CKS1B, IGF2R, LINC01251, STARD9, AC067817.1, PITPNB,
AKAP8L, ADPGK-AS1, SETX, NRDC, CLK4, BACC1, NOMO2, AC079305.1, NIPAL3, CMPK2, TRIM7, AC023509.3, ENSG00000269107, NIF3L1, LINC01972, ARHGEF4-AS1, HTRA2, ZDHHC8, FAM78A, SREK1IP1P2, ANAPC4, UBL5, AC021242.3, CLLU1, ARAP2,
AC087276.3, FDXR, SPATA2L, CDK10, AF121898.1, ENSG00000272154, AC090181.2, PANO1, SSU72-AS1, LOC124903931, AP001972.4, ENSG00000280266, SYT16, PRPF4, TMEM214, NTHL1, PPP2R1A, IGKV1-8, LL0XNC01-250H12.3, ZNF320, HERC2, ENSG00000279865, CLK2, SRSF3, TSSK3,
RAET1K, SHPRH, CYP2U1, ENSG00000261618, CBX2, ENSG00000275406, BRME1, ZIK1, WWP1, IGSF8, SCARNA16, AC002310.4, GDPGP1, YPEL4, TIMCC, ENSG00000261147, ALDH1L2, UROD, IFIT3, GH1, CD1C, FCHO1, HNRNPKP4, BEND3, NDUFB5,
PRKAG2, ACSBG2, SNORA17A, ENSG00000224822, SULT1A1, AC145207.1, ENSG00000249085, MACC1, RPL23AP79, AKR1C3, PPFIBP1, DCLRE1A, HOGA1, TRAPPC4, LINC01806, TSLIG3C, FAM24B, EXO1, QKI, CAPN15, DNAJB11, ENSG00000267228, BPTF, DPRXP4, SCFD1,
TNFSF10, PIM1, PTRH2, ENSG00000228007, EIF4E2, H3C7, CPD, FRAS1, CHDH, UBXN8, TMEM123-DT, LRRC32, CSRNP2, ENSG00000272869, BRINP3-DT, FCHSD2, SLC1A5, VEPH1, SH3GL3, CCDC59, RTF2, HMSD, BMERB1, HS1BP3, IL17RA,
RAB6B, CFAP96, SMCR8, TMEM64, SMG6, IQSEC1, RN7SL38P, HMBOX1, LZTR1, APOO, YWHAB, STX1B, EIF3G, DDA1, SH3TC1, MGA, DRC3, GTPBP4, ENSG00000215878, EAF1, ISG20, EDAR, CHKA, RPL26L1-AS1, ATG14,
MIR5194, CNEP1R1, CYP4F12, COQ2, JKAMP, ENSG00000277672, MTNAP1, BRAT1, EXTL2, CD82, RNU6-952P, AL139035.1, ENSG00000280233, C2orf42, MARCHF4, TMTC1, PASD1, ENSG00000281010, MRM1, LOC101929269, ENPP4, KIF22, NARS2, RNPC3, STOML2,
KLLN, ENSG00000261220, AC008622.2, TSPOAP1, MDS2, AC016394.2, ANXA2, TCF19, MIS18BP1, MRPL50, ZC3H14, ENSG00000214369, TRIM6, PRDX6, LDLRAD4, ENSG00000224535, ZNF226, PLEKHA4, TOP2B, MNMIP1, RNU6-224P, LINC00941, ENSG00000282836, RPL8P5, AP3D1,
SAP30BP, CHRD, SHARPIN, ANKRD37, UBE2F, ENSG00000224078, AC005523.1, ZFP62, AC005912.2, HEATR5A-DT, ENSG00000277782, ARHGAP10, CPA4, CA5BP1, AP1G1, PCED1A, NUAK1, ERGIC2, ELOB, ENSG00000236439, ENSG00000173810, PRDM4, SPEF1, LNCOC1, ENSG00000269693,
AF127936.1, STX16, ENSG00000261832, AC087388.1, OXCT1, RPAP2, CISD1, RGS16, ZNF280D, SLC25A26, CHTF8, WDR44, ANKIB1, RN7SL846P, PPIG, MTA1-DT, B2M, SLC35D2, ZDHHC7, ENSG00000231770, GATM, C4orf33, DLEU2, PLXNC1-AS1, ENSG00000224830,
FBXL17, ENSG00000235214, AC022726.1, SLC15A2, CUEDC1, ENSG00000227953, RNF19B, UBE2L6, DOCK6, ATPAF1, PIK3CA, AC009097.3, KIF21A, LINC00373, UBALD2, PCLO, LEF1-AS1, NSD2, ZNF596, SNAP25-AS1, MTRR, AC009720.1, TMEM17, RPRD2, RFTN1,
ENSG00000272367, RNU4ATAC18P, C2orf78, ENSG00000188185, CSF1, MOB3B, SNX6, ETNK1-DT, BMP1, MFSD11, IL12A, ZNF621, LMO3, FGFR2, ARMC3, GFI1B, ZNF417, MEX3D, DPEP2, TERT, LOC105375878, AC011601.1, THAP8, PLAG1, TRIM56,
TRMT10C, PSMB1, MAP1B, ZNF674, PYROXD1, ATG4D, YAE1, DPYSL2, DVL3, ENSG00000232412, AC005580.1, AP003680.1, TMEM39B, STX16-NPEPL1, ENSG00000248275, BHLHE40-AS1, FTSJ3, RC3H2, LOC124904613, PBX4, LINC01569, PIP4P2, MARVELD2, LRRIQ1, LRRC37B,
ZNF845, PDSS1, DNPEP-AS1, CRTAP, ENSG00000258285, SNORA72, IFT43, ALDH5A1, ENSG00000259943, CD22, CBX5, NAA80, CDC45, TOR1A, RAB13, HOOK2, TMEM263-DT, ENSG00000235665, ALDH6A1, TRAV13-2, MSH4, SNRPA1-DT, OR52P1, ACTL6A, ENSG00000278883,
ENSG00000229582, NELFE, KNOP1, ENSG00000237637, ENSG00000233491, TUBA1A, GFUS, TNFRSF1A, POLR2L, ENSG00000268133, ENSG00000234629, LOC124904039, MCRS1, PHF6, LOC100996384, DEPP1, SEPTIN6, COA6, GYPC, KLHL8, CDC42BPG, ENSG00000262660, HDAC4, AP001189.5, ANGEL2,
NPAT, RBM26-AS1, C1orf220, ZCWPW1, BAHCC1, SWT1, NOTCH2, ENSG00000276706, ENSG00000237797, RBM15B, LPP-AS2, NOS1AP, PTGR3, TICAM2, ZNF35, MXI1, CCDC175, RNU7-90P, PNMA1, ENSG00000238166, DUS1L, GRIPAP1, ENSG00000272657, ZFAND5, MAD1L1,
MRPS18C, ENSG00000248884, MTCL1, FANCE, CDR2-DT, SDHAP2, AC007405.3, ENSG00000225407, RCC2, MARCHF7, DHX29, AC020978.5, SETD9, RADX, SERPINB5, AIMP2, DYNC1LI2, ENSG00000237746, ENSG00000231154, INO80B-WBP1, SPEG, MYO1H, APAF1, XXYLT1-AS2, SNORD45B,
RAD51, RECQL5, TRMT61B, MTHFD1, CLCN5, OR10A5, DPF1, ENSG00000203321, BRD10, LINC00466, B9D1, MCF2L2, SUMF2, EP300-AS1, BDH2, RND3, PDIK1L, SBNO1-AS1, ENSG00000280473, CACYBP, NOSIP, SNORD32B, AC013391.2, KDM5C, B4GALT4,
USP2-AS1, LINC02166, ENSG00000257818, ENSG00000272277, TK1, USP3, RLIG1, TIMM13, FSD2, MIR4716, LOC101930041, TSNARE1, SOCS4, ALDH18A1, SRSF7, MIR6860, UCK1, ZNF805, ID2-AS1, ENSG00000267416, LIMA1, ENSG00000245059, DNAJB13, SLC25A39, ENSG00000225416,
ATG12, SYCE3, ALG11, ANKRD36C, DDX39B-AS1, HVCN1, BCDIN3D-AS1, SLC35A4, LAMTOR5, MIR567, PIH1D2, C9orf85, ELOBP2, LINC02709, TRBV8-1, AC016717.1, MIR1245B, ZNF316, MTMR12, LOC124900203, DUSP7, ENSG00000279988, MAD2L1BP, NDUFA5, ZNF324,
XRRA1, C12orf42, PEX1, CSNK1G1, DCTN4, ZNHIT1, ENSG00000258726, TRAF3, NKRF, LINC01126, C10orf95-AS1, WDR5B-DT, CENPX, PCDH15, PRADC1, RBM34, ZNF888, PIGA, CDRT15P3, CYP51A1-AS1, ENSG00000265118, HOXA11-AS, WDR38, CWC25, ENSG00000264031,
PPM1F, MAPK1, MACROH2A1, CCDC144CP, PGRMC2, RELCH, TPGS1, C11orf71, GPHRB, E2F5, IRF1, DNTTIP2, ENSG00000276528, AC018946.1, ZNG1E, TTC16, ZRANB2-DT, SAE1, ENSG00000237054, RANBP6, YTHDF1, ENSG00000271361, ENSG00000262587, ENSG00000261557, ZNF487,
RN7SKP9, GOLM2, MYO1D, POU2AF1, PPWD1, BNIP3P39, ENSG00000223478, SRRM2, KIF20B, AC010333.3, TRANK1, HTT, NUCLEOLIN, STK4-DT, LOC124900430, EPAS1, SYP, RCOR2, APOL3, ENSG00000251518, DYNLRB1, FO393419.2, NELL2, SBF2, ENSG00000274605,
ENSG00000259467, EPS15L1, RAB19, GORAB, AP002856.3, CSGALNACT2, DNAJC27, GJC1, DBT, ENSG00000260669, LPCAT4, XKRX, ADGRF3, AC132872.3, UBL4A, MBIP, HMGB3P22, MINDY2, PPP6R3, PHF19, LDLRAP1, ZBTB14, MPDU1, SYT17, ENSG00000243440,
LOC124902453, ENSG00000260735, ENSG00000249650, RBM23, KBTBD2, ENSG00000262879, AMDHD2, GLT8D1, ZNF92, SCLY, NECAP2, RNVU1-6, TIMM8B, PLAUR, ELF4, TMT1B, RAB33B, ENSG00000230155, EME1, SMU1, ASPHD2, ADAM15, AC010487.3, ENSG00000232065, TAS2R2,
MYOF, AAMDC, HDDC2, THOC2, TMPRSS11GP, RNASEH1, ATG101, ZNF384, TMEM8B, MPPED1, DDX11L10, PICK1, ZNF445, ANKRD16, ZNF611, SLC33A2, HSPA6, SPIB, C17orf58, ENSG00000279183, TAT-AS1, IGLL1, XKR6, MPC2, RSAD2,
TTLL12, FLNB, CCDC24, MRGBP, STOML1, AL731577.2, MYL11, DOCK8, RPL10P15, BRI3, ENSG00000228242, FER, RPS15AP29, CNTD1, FBXL19, ANKHD1, PLEKHA3, IRGQ, ZNF599, OSM, COL1A2, CREM, COMT, GPR108, TMED7,
MRPL55, ORMDL1, EFCAB10-AS1, TTYH3, AC099541.1, DNAAF3, ANKRD11-AS2, THAP1, MYO3B-AS1, AL049552.1, RNASE11, MYO7B, MLXIP, ADGRE1, LINC02280, SELENOI, MRPL18, AL136181.1, RAD51D, SPPL3P1, MEAK7, NAAA, NUP35, HSPA8P13, USP15,
KALRN, USP19, AC011500.3, SLC35A5, DTD1, RALB, TRDD3, FZR1, ENSG00000197912, TLR4, METTL8, FECH, ENSG00000280265, SNHG10, ENSG00000277072, LY86-AS1, C9orf78, MTMR8, STAG3, HDAC10, WASL-DT, PORCN-DT, NABP1, ENSG00000248235, ENSG00000244573,
RCC1L, RBM6, RPL17P43, ENSG00000278454, ANKRD36, EIF3D, DLX2-DT, NBPF11, ING2-DT, NMNAT3, HDHD2, STAMBPL1, TLE5, TMEM70, PLBD2, ARHGAP45, TMPOP2, DDX11L5, PDSS2, LOC105377134, AL109930.1, ENSG00000229204, MIR6781, MACROD2, PDS5A,
EXOSC1, GET4, UBXN1, VDAC2, RRP8, SINHCAF, ZNF26, PNPLA6, NOL7, METTL26, LINC02614, ZNF610, PDE4D, SAT2, GNPDA2, AC110285.6, LOC124900372, ERAP1, RNU6-1080P, LYPD5, PDE3B, MARCHF8, POFUT2, KCNC4, NDUFAF3,
GNB4, TWF2, TNFRSF21, AL445645.1, RCE1, SCAF1, CDKN1B, LINC01012, GNA11, KDF1, UFSP2, TSPAN31, RPL9, ENSG00000257407, RBM19, TNPO2, NACC2, NEUROG3, TRAPPC8, ENSG00000187172, DHX16, LOC101928855, ENSG00000280303, IKBKE, PPP2R3B,
GOLPH3L, BCAR3, DYNC2H1, ZNF33B, FILIP1L, ATP2A2, ENSG00000230276, NAMPT-AS1, UBE2V2, EBI3, DXO, MED30, EXOC3, SNX18, IL10RB, AC091979.2, RNU6-1062P, CFAP58-DT, DUSP6, ENSG00000259349, NFAT5, PELO-AS1, ZNF813, CTTNBP2NL, FAS,
IL2RB, RNA5S17, WDR37, ENSG00000173366, AL591719.2, AL139099.4, MBD3, ENSG00000254692, NCOA7, MIB1, NAA10, CNGB3, BID, ENSG00000271784, ENSG00000199480, PA2G4, ENSG00000232493, MGAM2, KCTD1, PNOC, FAM161B, HSPB1, ATP2B1, ENSG00000280365, SNHG26,
LOC124904917, TXNIP, MVP, P3H4, FAM89B, PSTPIP1, RAB4A, AL133410.2, METTL14-DT, ENSG00000248770, AMIGO2, FOXM1, TIRAP-AS1, MTMR2, TATDN3, MIR759, DRC9, SUN2, HIPK2, CENPO, TRIM8, XPO7, DHRS9, MARCHF3, NDUFA11,
TNFRSF14, FLVCR1-DT, UFD1-AS1, CHCHD6, AL355075.3, AC008403.3, CLPX, USP54, DNM1, CNPY2, AC026191.1, RIOK2, MYO1E, KRT18P38, ITGB3BP, CAPZA2, FBXO16, ENSG00000269859, SYAP1, ING3, GMCL1, TEAD2, PPAN-P2RY11, ENSG00000267583, RSPH1-DT,
FGFR4, ENSG00000241146, CCDC163, KRT8P12, HNRNPAB, CFAP53, PADI1, IBA57, CUEDC2, TWSG1, PCNX3, ENSG00000272407, PRDX6-AS1, AC092755.1, ST6GAL1, SPACA6, AC112236.2, CTNNBIP1, OLFML2B, PIK3CA-DT, APTX, CLIC4, AF111167.1, GRM8, PDCD6IP,
ITGAE, RASSF5, CYP1B1-AS1, AC026320.1, DET1, ZNF12, ATP2A1-AS1, GRN, NME2, MIR153-1, CLDN7, CTNNA1-AS1, LINC02015, API5, USP38, NDUFA10, IGHVIII-5-2, ANKEF1, DENR, ERCC6L2, AP001437.1, IGHD3-9, LY6G5C, GSPT2, DUOX1,
GTF2B, B3GNT2, ISG15, LINC01101, MORC4, GPBP1, MIR3180-5, TMOD3, CXCL8, B4GALT1, TMED9, COG8, RNU6-130P, RUNDC3A, MINDY1, DEPTOR, FLNA, FRMD4A, AVL9, H2AC4, MRPL27, MAP3K7CL, CDC27, EIF4A2, AC099343.2,
CD37, NOP14, ENSG00000231345, ENSG00000244668, NDUFAF5, RPL39, BMPR2, ICMT-DT, SMTN, SORBS2-AS1, GDPD5, HOXB-AS3, ENSG00000226435, USP13, PRRC2B, COX7CP3, RHOD, SENP3, CHST15, TMEM184A, PARVG, AL355076.2, TAB1, CINP, ENSG00000267737,
PIGT, ENSG00000267165, RPS11, TPRG1L, SUSD6, ENSG00000263212, STX1A, SNORA20B, C11orf65, WDR46, KDSR-DT, ENSG00000229167, GCSAM, ZNF543, LINC01322, KANSL3, IFI27L2, MRPL24, SPZ1, ENSG00000244627, MIR301B, YARS1, SLC25A42, PRKCZ-DT, EIF2AK1,
ACOX3, FAM131A, ENSG00000260519, AC125494.2, ENSG00000224418, SNRPF-DT, OXNAD1, RHOG, ACYP1, C16orf46, FBXO3, ENO3, ACAD9, MTRF1L, HDLBP, ENSG00000249679, ITPK1, ZNF512, DOK1, C6orf118, EPB41L4A, TYW1, AL162171.1, ARMH3, TLE1,
SPRED3, SNORD114-21, GDI1, DNAJB5-DT, MAP1LC3B, AP2B1, CACNA1H, CYC1, ANTXRL, CFAP69, B4GALT2, RNU11, HEATR3, CENPT, TRIP11, GPR160, ADAM10, QSER1, AL139286.2, NUMA1, ENSG00000206145, PEX19, IKBKB-DT, ENSG00000261423, AC010198.1,
DDX19A-DT, IL12RB1, ZNF827, SLC12A5, FYN, LEFTY2, YBX3, C15orf40, TTLL9, MRPS22, EXT1, CAMK2D, RAB8B, AL138966.2, DYRK1B, TRPS1, ENSG00000225885, PCYOX1L, AC074050.2, SDAD1, MTMR14, GALNT7, ENSG00000111671, ENSG00000224032, PWWP2A,
NAGPA, ACAT1, ENSG00000233099, ENSG00000196951, SEC14L2, USP33, MAST4, HTR1A, AC004771.3, ANKZF1, PTBP3, UBR1, KLHL25, DAB1, SLC7A5P1, AC022784.3, TMEM41A, PRKG1, MIR2278, STK35, PITPNM3, H3C11, CYB561D2, SACK1F, AL021878.2,
KIAA1671, AC008641.1, NPIPB8, NUP214, GPR183, LRCH4, ENSG00000233352, C2orf66, PHF5A, SMPD1, POLR2I, CTR9, TMEM185A, LINC02608, LRRC8C, MRPL33, CD46P1, ZNF570, CUX2, PITHD1, TRAV40, SLC12A9-AS1, DNPH1, LOC100506474, IGHV1-46,
CEP70, RRAGC-DT, EPC2, SPTB, LINC00898, FOXJ3, PKP2, ENSG00000252139, MED14, CUL4B, LOC124903629, ZNF852, MBTD1, DTX3L, ENSG00000243385, MAP3K14, AL359918.2, MAF1, SYTL2, NDUFV1, ARV1, TMLHE, TMEM260, PTPN11, MPPED2,
ECI2, VAX2, LYSMD4, LINC02048, ENSG00000270607, GLRA3, KCTD16, MYB, UQCRC2P1, RPS6P8, ENSG00000283064, PTP4A1, LINC03048, ENSG00000279306, CCDC3, ENSG00000238018, CEROX1, OR5B2, SMARCD2, ADIPOR1, ZNF44, AC012313.7, PIK3CD-AS2, ENSG00000172912, MAD2L1,
GPATCH11, FUBP3, LPAR1, MICOS13, ZNF527, JMJD8, COMMD1, FZD5, DOCK5, ZBTB48, TNRC6C, AC112907.1, STXBP4, GMNN, ENSG00000259953, CCDC92B, SENP1, SLC39A11, ZSCAN10, SPIN1, WDR62, RNU6-826P, ENSG00000225675, ZNF767P, CAMKK2,
NRP2, SRCIN1, ENSG00000248993, PARGP1, DCAF1, TMCO6, KHDC1-AS1, AC025766.1, PIGO, Z94721.1, CALML4, STIMATE-MUSTN1, ENSG00000247844, SLC26A6, MED13, SYCP3, MATN1, SRI, ENSG00000282206, MT-CYB, HLA-E, ZNF608, AC100778.3, IFNGR1, STPG1,
ENSG00000269388, TIMM17A, SF3A2, HIF3A, TNFRSF10C, IGLV1-40, SGSM1, OSBP, DHX57, PXMP4, CCNC, ENSG00000257433, VAMP7, CSPP1, CARD8-AS1, ACTN1, ENSG00000229917, ENSG00000280132, RN7SL738P, METRN, AC104794.2, ACTG1, NOS3, ZNF714, RNA5SP323,
ERP29, ENSG00000237653, RNU6-1017P, ZW10, PTGR1, TOR2A, AL357314.1, ELP5, RNU6-1243P, ENSG00000196826, CLBA1, CDCA7, LMO7, WDR82, IGFLR1, RASSF6, S100Z, PSMD14-DT, CSNK2A1, GOLT1B, AC015871.4, RIPOR2, MIR548AL, RDH14, LRP2BP,
PPP1R10, SIRT6, STK17B, EGLN1, PANK3, KAT8, OXTR, ACOT8, BSN-DT, SLC35H1, MROH1, ENSG00000140650, ENSG00000277795, RRAGA, DLG4, ENSG00000266013, RN7SL678P, H2AC6, GMDS-DT, RNU2-22P, ARL3, GLT8D2, IGLJ5, RC3H1-DT, TGILR,
AC087623.1, AL031123.2, UBE3D, AC104461.1, ENSG00000239828, AC068418.1, MIR99AHG, GIPR, ATP6V1D, ENSG00000260572, TRPV3, CNR1, SNORA9, ARHGEF40, ENSG00000223508, ENSG00000234999, MIATNB, LOC101929408, ILDR1, AC093503.2, C2orf69P4, VXN, ARMC2, TYW5, MIR4453HG,
AKAP13, OLR1, SLC35G1, RABGEF1, YTHDF2, MRPS2, SLC25A28, YPEL1, ARHGAP24, UBOX5-AS1, CCDC22, PTPRU, CLEC2B, SNORD60, RFX7, AC010654.1, HSDL1, SMIM10L1, AC127002.2, YJU2B, METAP1, PLS3, CAST, CLASRP, RNVU1-2,
CXCL11, SLC39A9, CSE1L-DT, ITGA9-AS1, GABARAP, ZNF181, AC115102.1, MIR320A, ATP1B3, ZNF514, ENSG00000253047, TM2D3, SNORA73A, PWWP3A, AC004982.1, AC090527.3, AC006449.6, GPX8, CHD2, STX10, TAF3, ENSG00000279775, CBY2, ENSG00000223669, SCAND1,
NDUFA3, SEPSECS, UNC45A, GATB, CHRNA5, ZNF74, BIRC2, AMN1-AS1, C16orf86, DGCR6L, ITGA5, CETN3-AS1, RNF217, TMEM154, ENSG00000272195, IL1RAPL1, ENSG00000241493, HELQ, CEP83, NFXL1, IFT74-AS1, EIF5B, TAX1BP1, FLJ46284, HNRNPA1,
ENTPD1-AS1, YY1, LINC00307, LOC115308161, ORC2, NUDT16, DLX2, YTHDC2, TSC22D1-AS1, ENSG00000251396, KATNIP, ENSG00000257021, TRIM31, THAP4, PER2, ENSG00000249240, CBLL1-AS1, PRMT2IP, GNPDA1, AC106820.4, AC004908.2, DCTD, MECP2, LOC124906381, C12orf43,
AL844908.2, ABCA11P, LOC730668, CFAP276, RPS24P12, HEXB, SLC50A1, MPPE1, PAX9, PCDH1, AL392086.1, ATP8B4, ACAP1, DOCK4, ENSG00000226976, CD86, RAB1B, DOK2, CAMK2G, VPS25, DIS3L2, PGBD4, ENSG00000279879, ARMCX5-GPRASP2, ENSG00000236847,
APOOL, RNU6-956P, RAPGEFL1, FBLN1, ENSG00000223458, BCL2L15, DNAJA4, ENSG00000241990, COL4A4, CHMP3, FAM133B, LOC124900448, CYP2S1, LUC7L2, RASL11A, FBXO2, NPTN, ANTXR2, ATF4, ENSG00000273297, ARHGEF26, ENSG00000225506, ARRDC1, SELENOP, RNU6-211P,
SMIM14, TYMS, TNS3, GPC5-AS1, PIK3R5, RARS1, ZBED8, FPGT-TNNI3K, CNTN2, LDLRAD3, REXO2, SNRK, LARS1, WDR83, SNX2, LRRC40, ADGRD1, CCDC51, FBXW8, TIMP1, ACP1, PALB2, PPIL6, NUAK2, RTL5,
AC116021.1, TMEM82, ZNF366, APEX1, SCOC, DNM2, GPATCH2L, ARHGAP19-SLIT1, LINC00261, USP4, SPTSSB, ENSG00000245261, PYCR3, ARNT, GMEB1, ENTPD5, PITPNA-AS1, OPN3, BRIP1, AL023881.1, AGPAT2, ABCD1, IL15RA, ENSG00000260836, KBTBD4
